GATOR1 complex
Candida parapsilosis CDC317, Gene Ontology annotations

A GTPase-activating protein (GAP) complex that regulates TORC1 signaling by interacting with the Rag GTPase. In human, the GATOR1 complex consists of DEPDC5, NPRL2, and NPRL3. In S. cerevisiae, this complex is referred to as SEACIT and contains the Iml1p, Npr2p, and Npr3p proteins.

Identifier: GO:1990130
Synonyms: IML1 complex; SEACIT complex
Parent terms: is a protein-containing complex; part of Seh1-associated complex
Aspect: cellular component
Evidence codes: IEA electronic annotation

Genes annotated directly (1):
- CPAR2_801550 (uncharacterized protein): part of, IEA
